microRNA set: amyloid precursor protein catabolic process (GO:0042987)
Species: Homo sapiens
Database: miEAA, GO Annotations indirect mature

microRNAs (187):
hsa-miR-4477b, hsa-miR-339-5p, hsa-miR-4469, hsa-miR-3678-3p, hsa-miR-107, hsa-miR-26b-5p, hsa-miR-3183, hsa-miR-520e-3p, hsa-miR-15a-5p, hsa-miR-26a-5p, hsa-miR-649, hsa-miR-4287, hsa-miR-30c-2-3p, hsa-miR-106a-3p, hsa-miR-19b-3p, hsa-miR-6780b-5p, hsa-miR-6852-5p, hsa-miR-128-3p, hsa-miR-298, hsa-miR-548am-3p, hsa-miR-6731-5p, hsa-miR-548ah-3p, hsa-miR-3158-5p, hsa-miR-218-5p, hsa-miR-455-5p,
hsa-miR-6132, hsa-miR-505-3p, hsa-miR-328-3p, hsa-miR-5580-5p, hsa-miR-935, hsa-miR-557, hsa-miR-6799-5p, hsa-miR-4450, hsa-miR-7159-5p, hsa-miR-130a-5p, hsa-miR-2467-3p, hsa-miR-4753-5p, hsa-miR-520c-3p, hsa-miR-145-5p, hsa-miR-6756-3p, hsa-miR-924, hsa-miR-4756-5p, hsa-miR-1321, hsa-miR-3689d, hsa-miR-4723-3p, hsa-miR-450b-5p, hsa-miR-16-5p, hsa-miR-6832-3p, hsa-miR-30c-1-3p, hsa-miR-6780a-3p,
hsa-miR-548aq-3p, hsa-miR-6504-5p, hsa-miR-122-5p, hsa-miR-5195-3p, hsa-miR-4428, hsa-miR-548j-3p, hsa-miR-103a-3p, hsa-miR-23a-3p, hsa-miR-8085, hsa-miR-302a-3p, hsa-miR-6769a-5p, hsa-miR-4505, hsa-miR-519b-3p, hsa-miR-149-5p, hsa-miR-372-3p, hsa-miR-4739, hsa-miR-7515, hsa-miR-1297, hsa-miR-129-5p, hsa-miR-448, hsa-miR-6857-5p, hsa-miR-6769b-5p, hsa-miR-6728-3p, hsa-miR-548aj-3p, hsa-miR-3127-3p,
hsa-miR-29b-3p, hsa-miR-6842-3p, hsa-miR-4284, hsa-miR-6758-5p, hsa-miR-562, hsa-miR-7854-3p, hsa-miR-302c-3p, hsa-miR-4271, hsa-miR-451a, hsa-miR-6877-3p, hsa-miR-3173-3p, hsa-miR-4430, hsa-miR-302e, hsa-miR-5196-5p, hsa-miR-6867-3p, hsa-miR-7-5p, hsa-miR-3680-3p, hsa-miR-29a-3p, hsa-miR-181c-5p, hsa-miR-181b-5p, hsa-miR-3691-3p, hsa-miR-302b-3p, hsa-miR-1323, hsa-miR-373-3p, hsa-miR-3652,
hsa-miR-6836-5p, hsa-miR-654-5p, hsa-miR-6742-3p, hsa-miR-4725-3p, hsa-miR-5697, hsa-miR-181d-5p, hsa-miR-6792-5p, hsa-miR-6769b-3p, hsa-miR-548o-3p, hsa-miR-520b-3p, hsa-miR-124-3p, hsa-miR-6881-3p, hsa-miR-152-3p, hsa-miR-5787, hsa-miR-5695, hsa-miR-6783-3p, hsa-miR-4685-3p, hsa-miR-375-3p, hsa-miR-3202, hsa-miR-181a-5p, hsa-miR-6878-5p, hsa-miR-939-3p, hsa-miR-4262, hsa-miR-92a-3p, hsa-miR-6788-5p,
hsa-miR-548x-3p, hsa-miR-515-5p, hsa-miR-6783-5p, hsa-miR-627-5p, hsa-miR-2355-5p, hsa-miR-24-3p, hsa-miR-512-3p, hsa-miR-92b-3p, hsa-miR-6819-3p, hsa-miR-519c-3p, hsa-miR-9-5p, hsa-miR-1343-3p, hsa-miR-302d-3p, hsa-miR-6882-5p, hsa-miR-519a-3p, hsa-miR-484, hsa-miR-4465, hsa-miR-27b-5p, hsa-miR-520d-3p, hsa-miR-214-5p, hsa-miR-4726-3p, hsa-miR-655-3p, hsa-miR-186-5p, hsa-miR-32-5p, hsa-miR-155-5p,
hsa-miR-491-5p, hsa-miR-4747-5p, hsa-miR-7113-3p, hsa-miR-6731-3p, hsa-miR-23c, hsa-miR-653-5p, hsa-miR-877-3p, hsa-miR-519d-5p, hsa-miR-23b-3p, hsa-miR-541-3p, hsa-miR-7856-5p, hsa-miR-520a-3p, hsa-miR-421, hsa-miR-6722-5p, hsa-miR-7111-3p, hsa-miR-6851-5p, hsa-miR-3064-5p, hsa-miR-183-5p, hsa-miR-93-3p, hsa-miR-6510-5p, hsa-miR-92a-2-5p, hsa-miR-6891-5p, hsa-miR-10a-5p, hsa-miR-3192-5p, hsa-miR-6748-3p,
hsa-miR-449a, hsa-miR-769-5p, hsa-miR-21-5p, hsa-miR-1267, hsa-miR-548ae-3p, hsa-miR-17-5p, hsa-miR-374c-5p, hsa-miR-29c-3p, hsa-miR-519e-5p, hsa-miR-5000-5p, hsa-miR-338-3p, hsa-miR-507
